# TG(18:2(9Z,12Z)/22:0/18:4(6Z,9Z,12Z,15Z))

Organism: Homo sapiens
Source: Harmonizome dataset HMDB Metabolites of Enzymes
Set type: metabolite
Association: protein-metabolite associations by manual literature curation
Measurement: association by literature curation

Genes (34):
APOA1, APOA4, APOA5, APOB, APOC3, APOE, CD36, CEL, CES1, CETP, CPT1A, CPT1B, CPT2, DGAT1, DGAT2, LIPA, LIPC, LIPE, LIPF, LIPG, LPL, MGLL, MOGAT1, MOGAT2, MOGAT3,
MTTP, P4HB, PLB1, PNLIP, PNLIPRP1, PNLIPRP2, PNPLA3, PNPLA4, SLC27A1

Link: http://www.hmdb.ca/metabolites/HMDB52480
